Organism: Drosophila melanogaster
Source: FlyEnrichr library GO Biological Process GeneRIF
Set type: genes linked to the term through PubMed papers that mention both

Genes (11):
Idh, N, Hsp22, Icmt, Dop1R2, Octalpha2R, Rab7, Cirl, axe, Rab8, DJ-1alpha

Set: ribonucleotide metabolic process (GO:0009259)
